# maternal placenta development

Organism: Sus scrofa
Source: Gene Ontology annotations
Aspect: biological process
Evidence codes: IEA electronic annotation

Maternally driven process whose specific outcome is the progression of the placenta over time, from its formation to the mature structure. The placenta is an organ of metabolic interchange between fetus and mother, partly of embryonic origin and partly of maternal origin.

Genes annotated directly (1):
- TMED2 (transmembrane p24 trafficking protein 2): involved in, IEA

Further genes annotated to more specific terms (8):
- DCAF13 (DDB1 and CUL4 associated factor 13)
- GHRL (ghrelin and obestatin prepropeptide)
- GHSR (growth hormone secretagogue receptor)
- METTL1 (methyltransferase 1, tRNA methylguanosine)
- PARP2 (poly(ADP-ribose) polymerase 2)
- PTN (pleiotrophin)
- TPPP3 (tubulin polymerization promoting protein family member 3)
- VDR (vitamin D receptor)

Identifier: GO:0001893
Parent terms: is a developmental process involved in reproduction; is a maternal process involved in female pregnancy; is a animal gross anatomical part developmental process; part of placenta development
Child terms with annotated genes: decidualization (8)
